Organism: Mus musculus
Source: Enrichr library MGI Mammalian Phenotype Level 4 2024
Set type: genes associated with a phenotype
Resource: http://www.informatics.jax.org/

Genes (18):
Ccdc86, Gzmb, Map2k3, Ifnar1, Nr3c1, Casp9, Rhoh, Cd274, Cyp11a1, Prf1, Def6, Mapk8, Rnasel, Bmf, Bcl2l11, Mapk9, Trp53, Prkcq

Gene list: Decreased T Cell Apoptosis MP:0006414
